ZFP14 (ZFP14 zinc finger protein)
Homo sapiens, ChEA3, ARCHS4 co-expression library

Content: the 300 genes whose expression follows the factor's most closely across public RNA-seq samples

Co-expressed genes (300):
ZBTB8B, FAM221A, ZNF793, CA5A, ZNF713, TSLIG3C, PCDHA4, TRIM73, CCDC122, MCF2L2, TCF23, NPFFR1, ZBTB8A, KIR3DX1, ZNF891, AP4S1, MPV17L, HCAR1, ZNF556, ZNF506, GANAB, U2AF2, ASB3, RPS6KA5, TMEM266,
PKD1L2, OLA1P3, RNFT2, LRRC59, AGO3, ZNF431, TMEM212, GTF2IRD2, SPATA6L, ZNF382, FAM227A, ZNF774, SLC35E3, EIF4G1, HERC2P5, MORN3, HERC2P8, CFAP69, ADAMTSL3, SEC61A1, ZNF674, SLC9A4, FAM228B, ZNF665, ACBD7,
SZRD1, WTIP, WDR1, INTU, HTN1, LRRC57, ZNF26, C5AR2, SDF4, ZNF785, TLCD2, OR7D2, UPF1, P4HB, RILPL1, ZNF445, ZNF8, WDPCP, KCNV1, ODF2L, MOGS, NMNAT1, ZNF850, ZNF554, ATP1A4,
TMEM105, ZNF716, MGAT4C, ORC4, TMEM213, ZDHHC15, NACC1, PPP5D1P, RAB1B, FLII, TRAF7, APH1A, GALR1, BCAS4, CCNB3P1, GFOD2, SHISA9, FSIP2, PCDHB1, ISY1-RAB43, SPIRE2, MOGAT3, CYSLTR1, CATSPERG, PRPF19,
HNRNPA1P54, PSPN, NUCB1, ZDHHC5, ASPA, ZNF829, KIF6, YKT6, NUGGC, INPPL1, HDGF, ZNF99, PDZD7, IZUMO2, TCEANC2, METTL21A, GPR137C, ZNF37BP, NOP9, GSTO2, CFAP221, ZNF320, TOGARAM2, XKR4, GEMIN6,
XKR9, SLC24A4, PRKCSH, SMG5, PRRC2A, HDLBP, LHFPL5, CCDC30, DRAXIN, FAM120A, LINC02210, GTF2IP7, ZNF383, ACOT11, TMEM192, CLUH, PAAF1, ADGRD2, RAB35, ZNF626, PES1, RBM22P2, RPAP2, PCDHA9, SND1,
OPHN1, TPD52L2, EFCAB12, MAGI2, CYP27C1, PKM, MRPS17P1, ABCA9, GABPB2, PRR19, P2RX5-TAX1BP3, CFAP92, BLTP2, ZNF557, EIF4H, MYH9, FRK, CRYBB2P1, EIF5A, VARS1, KCTD19, HYKK, BAG6, KCNG4, BSG,
NFE2L1, PGBD4, PCDHGA6, CHRNA7, ATXN7L3, PDCD6IPP2, F2RL3, EIF3B, MGAT4B, TCTN1, FOXL2NB, SLC25A16, EYS, NELFB, HNRNPL, XPNPEP3, MINK1, CNR2, ZBTB25, IDO2, ZKSCAN3, SLC26A8, PLEKHD1, DMAC2L, OLA1P2,
USHBP1, HELB, ARHGDIA, ZNF527, SLC39A7, CARM1, PLA2G4C, CAPNS1, GRAMD4P3, MTND4P30, CCDC90B, TRIM28, GPR82, ZNF519, ZNF273, IFT22, TSPAN10, LRRC74B, CCDC125, LASP1, PTPA, CLN5, TRIM72, SLC14A2, SLC4A2,
RAD23B, SPINK9, TRMT9B, INTS1, MIPOL1, FGF13, AKT1, IRAK1, TCAF2, PTGES3L, ACTN4, ZNF562, CEACAM22P, CNKSR3, PDE11A, CA5B, HNRNPUL2-BSCL2, PCDHGA8, FBXO48, INO80C, FER1L5, ASTN2, TMC2, AKT1S1, TERB1,
GLB1L3, OPRD1, HINFP, IRGQ, PDE4C, ZNF70, GCN1, ZSCAN30, RPAIN, ZNF385C, NXNL2, ZNF471, SCAI, RAB5C, DZANK1, ZNF843, KCNE4, PSMD3, FBXL20, PCDHA10, SLFN12L, RER1, TMED9, ASB18, CENPB,
USP5, CALR, DISP2, ABCC9, PTGR2, GNB2, RPN1, AMD1P4, CROCCP3, HNRNPUL1, TKT, CHMP4B, LRRC49, MYLK3, SART1, ZNF480, ATAD3A, DNAL1, ZC3H8, MYO1C, STMND1, ZNF490, NIBAN2, CCDC169, LMNB2
